Cell type: Ectoderm cells, Embryonic stem cells
Species: Mus musculus
Database: singleCellBase
Subtypes: Neuroectoderm cells
Papers: Single-cell RNA-seq analysis of Mesp1-induced skeletal myogenic development | Naive Pluripotent Stem Cells Exhibit Phenotypic Variability that Is Driven by Genetic Variation
Tissue: Embryonic stem cells

Markers, PMID 31590918 (2):
Sox2, Pax3

Markers, PMID 32795399 (1):
Sox1
